NFE2L3
Homo sapiens, Harmonizome dataset Pathway Commons Protein-Protein Interactions

nuclear factor, erythroid 2-like 3. This gene encodes a member of the cap 'n' collar basic-region leucine zipper family of transcription factors. The encoded protein heterodimerizes with small musculoaponeurotic fibrosarcoma factors to bind antioxidant response elements in target genes. This protein is a membrane bound glycoprotein that is targeted to the endoplasmic reticulum and the nuclear envelope. Pseudogenes of this gene are found on chromosomes 16, 17, and 18. [provided by RefSeq, Mar 2009] (NCBI Entrez Gene Database, 9603)

Link: http://www.ncbi.nlm.nih.gov/gene/9603
Set type: interacting protein
Association: protein-protein associations from low-throughput or high-throughput protein-protein interaction data
Measurement: association by data aggregation

Genes (10):
- BACH2 (BACH transcriptional regulator 2)
- NFE2 (nuclear factor, erythroid 2)
- NFE2L2 (NFE2 like bZIP transcription factor 2)
- MAFG (MAF bZIP transcription factor G)
- CREB3 (cAMP responsive element binding protein 3)
- NFE2L1 (NFE2 like bZIP transcription factor 1)
- MAFF (MAF bZIP transcription factor F)
- HNF4A (hepatocyte nuclear factor 4 alpha)
- MAFK (MAF bZIP transcription factor K)
- UBC (ubiquitin C)
